# GOMF_OXIDOREDUCTASE_ACTIVITY_ACTING_ON_THE_ALDEHYDE_OR_OXO_GROUP_OF_DONORS_OXYGEN_AS_ACCEPTOR

Organism: Mus musculus
Source: MSigDB 2026.2.Mm, GO molecular function

oxidoreductase activity, acting on the aldehyde or oxo group of donors, oxygen as acceptor

Members (6):
Adh7, Aox1, Aox2, Aox3, Aox4, Hao1

Exact source: GO:0016623
